Purvalanol B
Homo sapiens, DSigDB

Evidence: PubChem bioassay activity

Targets (1):
- YES1 (YES proto-oncogene 1, Src family tyrosine kinase): Potency 0.0194 uM
